GO term: protein decrotonylase activity
Species: Danio rerio
Database: Gene Ontology annotations
Description: Catalysis of the reaction: H2O + N6-(2E)-butenoyl-L-lysyl-[protein] = (2E)-2-butenoate + L-lysyl-[protein].
Identifier: GO:0160008
Parent terms: is a hydrolase activity, acting on carbon-nitrogen (but not peptide) bonds, in linear amides
Child terms with annotated genes: histone decrotonylase activity (2)
Aspect: molecular function
Evidence codes: IEA electronic annotation; ISS sequence or structural similarity

Genes annotated directly (2):
- hdac8 (histone deacetylase 8): enables, ISS; IEA
- hdac3 (histone deacetylase 3): enables, ISS; IEA
